utricle
Mus musculus, Alliance of Genome Resources curated wild-type expression

Identifier: EMAPA:17293
Parent terms: is a otolith organ; part of inner ear vestibular component; part of vestibular labyrinth
Child terms with annotated genes: utricle mesenchyme (5); utricle epithelium (78); posterior semicircular canal (40); superior semicircular canal (26); crus commune (7); lateral semicircular canal (26); macula of utricle (41)
Aspect: anatomical structure

Genes expressed here (155):
- Has3: (TS23, RNA in situ) PMID:21267068
- Esrrb: (TS26, RNA in situ) PMID:18179891
- Tjp1: (TS24, immunohistochemistry) PMID:20554841
- Slc44a2: (TS27, immunohistochemistry) PMID:21986210; (TS28, immunohistochemistry) PMID:21986210; 2 more
- Akr1c6: (TS23, RNA in situ) PMID:21267068
- Aqp2: (TS26, immunohistochemistry) PMID:11081612; (TS23, immunohistochemistry) PMID:11081612
- Ripor2: (TS26, knock-in reporter) PMID:30280293; (TS23, knock-in reporter) PMID:30280293; 1 more
- Ano1: (TS23, RNA in situ) PMID:21267068
- Casz1: (TS22, knock-in reporter) PMID:35320729
- Rab3a: (TS23, immunohistochemistry) PMID:9088571; (TS26, immunohistochemistry) PMID:9088571; 1 more
- Adad1: (TS23, RNA in situ) PMID:21267068
- Ier2: (TS23, RNA in situ) PMID:21267068
- Hmx2: (TS22, RNA in situ) PMID:9435283
- Anxa4: (TS27, immunohistochemistry) PMID:30455179; (TS28, immunohistochemistry) PMID:30455179
- Lhfpl5: (TS27, knock-in reporter) PMID:17876667; (TS23, knock-in reporter) PMID:17876667
- Kcnq4: (TS26, RT-PCR) PMID:17699675; (TS28, RT-PCR) PMID:17699675
- Otog: (TS21, immunohistochemistry) PMID:11506947; (TS24, knock-in reporter) PMID:11506947; 1 more
- Cep83: (TS23, RNA in situ) PMID:21267068
- Adgra3 (adhesion G protein-coupled receptor A3): (TS23, RNA in situ) PMID:21267068
- Tbx3: (TS23, RNA in situ) PMID:21267068
- Gata3: (TS22, RNA in situ) PMID:9435283
- Lrp2: (TS23, RNA in situ) PMID:21267068
- Ocm: (TS28, immunohistochemistry) PMID:30455179; (TS23, immunohistochemistry) PMID:30455179; 3 more
- Syp: (TS23, immunohistochemistry) PMID:9088571; (TS24, immunohistochemistry) PMID:9088571; 1 more
- Otol1 (otolin 1): (TS28, immunohistochemistry) PMID:27792272; (TS25, RT-PCR) PMID:21655225; 6 more
- Gclc (glutamate-cysteine ligase, catalytic subunit): (TS23, RNA in situ) PMID:21267068
- Hmx3: (TS22, RNA in situ) PMID:9435283
- Mki67: (TS24, immunohistochemistry) PMID:19854167; (TS27, immunohistochemistry) PMID:19854167; 1 more
- Tgfb2: (TS21, RNA in situ) PMID:15031101; (TS25, RNA in situ) PMID:15031101
- Mir194-2 (microRNA 194-2): (TS23, RNA in situ) PMID:28941704
- Aqp7: (TS28, immunohistochemistry) PMID:12031518
- Cldn24: (TS23, RNA in situ) PMID:21267068
- Meis2: (TS20, immunohistochemistry) PMID:34124068
- Calb2: (TS24, immunohistochemistry) PMID:19389353; (TS24, immunohistochemistry) PMID:10364557; 2 more
- Tmod1 (tropomodulin 1): (TS23, RNA in situ) PMID:21267068
- Myo7a: (TS27, immunohistochemistry) PMID:30455179; (TS27, immunohistochemistry) PMID:21986210; 13 more
- Xirp2: (TS28, western) PMID:25653358; (TS26, immunohistochemistry) PMID:25653358; 1 more
- Lfng: (TS23, RNA in situ) PMID:15652707; (TS20, RNA in situ) PMID:9547240; 3 more
- Dct: (TS27, RNA in situ) PMID:7619726
- Fras1 (Fraser extracellular matrix complex subunit 1): (TS23, RNA in situ) PMID:21267068
- Ccnd1: (TS27, immunohistochemistry) PMID:19854167; (TS21, immunohistochemistry) PMID:19854167; 2 more
- Aldh1a3: (TS26, RNA in situ) PMID:15161092
- Fgfr2: (TS22, RNA in situ) PMID:1667382
- Gata2 (GATA binding protein 2): (TS20, RNA in situ) PMID:15499560
- Cldn22: (TS23, RNA in situ) PMID:21267068
- Tpd52: (TS23, RNA in situ) PMID:21267068
- Pax2: (TS20, immunohistochemistry) PMID:11793341
- Slc17a8 (solute carrier family 17 (sodium-dependent inorganic phosphate cotransporter), member 8): (TS23, RNA in situ) PMID:29706463; (TS27, RNA in situ) PMID:29706463; 1 more
- Pcdh20 (protocadherin 20): (TS23, RNA in situ) PMID:21267068
- Epcam: (TS23, RNA in situ) PMID:21267068
- Cxadr (coxsackie virus and adenovirus receptor): (TS23, RNA in situ) PMID:21267068
- Mir194-1: (TS23, RNA in situ) PMID:28941704
- Hes5: (TS28, RNA in situ) PMID:19373512
- Pde4b: (TS23, RNA in situ) PMID:21267068
- Tmc1: (TS24, RT-PCR) PMID:22105175; (TS23, RT-PCR) PMID:22105175; 7 more
- Slc26a4: (TS23, RNA in situ) PMID:10449762; (TS28, RNA in situ) PMID:10449762
- Wscd2 (WSC domain containing 2): (TS23, RNA in situ) PMID:21267068
- Oc90: (TS25, immunohistochemistry) PMID:27792272; (TS28, RT-PCR) PMID:21655225; 6 more
- Otop1: (TS24, immunohistochemistry) PMID:20554841; (TS24, immunohistochemistry) PMID:12651873; 2 more
- Chgb: (TS24, RT-PCR) PMID:30995482
- Tmem255b: (TS23, RNA in situ) PMID:21267068
- Olig1: (TS20, RNA in situ) PMID:25778822
- Sox2: (TS24, knock-in reporter) PMID:31227770; (TS25, immunohistochemistry) PMID:31077553; 9 more
- Myh14: (TS23, RNA in situ) PMID:21267068
- Prr15: (TS21, RNA in situ) PMID:12768423
- Adamts19: (TS23, RNA in situ) PMID:21267068
- Dhx9: (TS23, RNA in situ) PMID:21267068
- Il33: (TS23, RNA in situ) PMID:21267068
- Taar5: (TS23, RNA in situ) PMID:21267068
- Clic5: (TS28, immunohistochemistry) PMID:17021174; (TS27, immunohistochemistry) PMID:17021174
- Rdx (radixin): (TS27, immunohistochemistry) PMID:17021174
- Bmp4: (TS23, RNA in situ) PMID:21267068; (TS24, RNA in situ) PMID:9547240
- Syne2: (TS23, RNA in situ) PMID:21267068
- Mapt: (TS27, immunohistochemistry) PMID:30455179; (TS28, immunohistochemistry) PMID:30455179
- Aldh1a1: (TS26, RNA in situ) PMID:15161092; (TS26, RNA in situ) PMID:16615129
- Fzd6: (TS26, immunohistochemistry) PMID:16495441
- Igsf9: (TS23, RNA in situ) PMID:21267068
- Aqp3: (TS28, immunohistochemistry) PMID:12031518
- Tnfrsf21: (TS23, RNA in situ) PMID:21267068
- Itga3: (TS27, immunohistochemistry) PMID:11891657
- Sox10: (TS23, RNA in situ) PMID:21267068; (TS21, knock-in reporter) PMID:23684581; 2 more
- Slitrk6: (TS23, RNA in situ) PMID:21267068
- Sparcl1: (TS28, immunohistochemistry) PMID:27792272; (TS26, immunohistochemistry) PMID:27792272
- Npr3: (TS23, RNA in situ) PMID:21267068
- Vav3: (TS23, RNA in situ) PMID:21267068
- Snx22: (TS23, RNA in situ) PMID:21267068
- Notch1: (TS23, RNA in situ) PMID:21267068; (TS28, RT-PCR) PMID:9858718; 1 more
- Cdkn1c: (TS28, immunohistochemistry) PMID:19854167; (TS27, RNA in situ) PMID:18652815; 1 more
- Firre: (TS23, RNA in situ) PMID:21267068
- Gas1: (TS20, RNA in situ) PMID:29139542
- Pvalb: (TS28, immunohistochemistry) PMID:29706463
- Itgb4 (integrin beta 4): (TS27, immunohistochemistry) PMID:11891657
- Hs6st1 (heparan sulfate 6-O-sulfotransferase 1): (TS23, RNA in situ) PMID:21267068
- Lmx1a: (TS23, RNA in situ) PMID:19540218
- Sulf1: (TS25, RNA in situ) PMID:25370455
- Dlx1: (TS23, RNA in situ) PMID:21267068
- Alk: (TS24, immunohistochemistry) PMID:16458083; (TS23, immunohistochemistry) PMID:16458083; 3 more
- Crym: (TS23, RNA in situ) PMID:21267068
- Fzd3: (TS26, immunohistochemistry) PMID:16495441
- Spta1: (TS26, immunohistochemistry) PMID:21752934
- St14: (TS23, RNA in situ) PMID:21267068
- Spp1: (TS28, immunohistochemistry) PMID:30455179; (TS27, immunohistochemistry) PMID:30455179
- Cdkn1a: (TS28, RNA in situ) PMID:19854167
- Ccdc50: (TS25, immunohistochemistry) PMID:17503326
- Tecta: (TS20, RNA in situ) PMID:10023815; (TS23, RNA in situ) PMID:21267068
- Prxl2a: (TS23, RNA in situ) PMID:21267068
- Dlx5: (TS20, knock-in reporter) PMID:12142028
- Tectb: (TS28, RNA in situ) PMID:10023815; (TS22, RNA in situ) PMID:10023815
- Nr3c1: (TS28, immunohistochemistry) PMID:8908249; (TS27, immunohistochemistry) PMID:8908249; 1 more
- Edn1: (TS23, RNA in situ) PMID:21267068
- Mycl: (TS27, RNA in situ) PMID:21448975
- Ephb2: (TS22, knock-in reporter) PMID:10839360
- Otof: (TS27, RNA in situ) PMID:24460873
- Aqp1: (TS28, immunohistochemistry) PMID:12031518
- Dlx3: (TS21, RNA in situ) PMID:7893603
- Scg3 (secretogranin III): (TS24, RT-PCR) PMID:30995482
- Ca13: (TS23, RNA in situ) PMID:21267068
- Dpp4: (TS23, RNA in situ) PMID:21267068
- Gfi1: (TS23, immunohistochemistry) PMID:18652815; (TS27, immunohistochemistry) PMID:18652815; 4 more
- BC006965: (TS23, RNA in situ) PMID:21267068
- Jag1 (jagged 1): (TS28, RT-PCR) PMID:9858718; (TS26, RT-PCR) PMID:9858718
- Pou4f3: (TS23, immunohistochemistry) PMID:30455179; (TS24, immunohistochemistry) PMID:30455179; 3 more
- Zmat4: (TS23, RNA in situ) PMID:21267068
- Actl6b: (TS24, RT-PCR) PMID:30995482
- Whrn: (TS22, RNA in situ) PMID:16434480
- Vegfd: (TS20, RNA in situ) PMID:9622638
- Tmem132c: (TS23, RNA in situ) PMID:21267068
- Plxna4: (TS24, RNA in situ) PMID:12591607
- Cdkn1b: (TS28, immunohistochemistry) PMID:19854167; (TS27, immunohistochemistry) PMID:19854167
- Notum: (TS23, RNA in situ) PMID:21267068
- Cdkn2d: (TS28, RNA in situ) PMID:19854167
- Grxcr1: (TS23, RNA in situ) PMID:21267068
- Sox9 (SRY (sex determining region Y)-box 9): (TS24, immunohistochemistry) PMID:19427409; (TS20, immunohistochemistry) PMID:19427409; 2 more
- Myo6: (TS27, immunohistochemistry) PMID:20602914; (TS24, immunohistochemistry) PMID:20602914; 2 more
- Mycn: (TS27, RNA in situ) PMID:21448975
- Olig3: (TS24, RNA in situ) PMID:25778822; (TS20, RNA in situ) PMID:25778822; 3 more
- Thbs1: (TS27, RNA in situ) PMID:24460873
- Lhx3: (TS28, immunohistochemistry) PMID:17604700
- Tmc2: (TS23, RT-PCR) PMID:22105175; (TS26, RT-PCR) PMID:22105175; 7 more
- Sall3 (spalt like transcription factor 3): (TS23, RNA in situ) PMID:21267068
- Spint2: (TS23, RNA in situ) PMID:21267068
- Aldh1a2: (TS26, RNA in situ) PMID:15161092; (TS26, RNA in situ) PMID:16615129
- Cyp26b1: (TS22, RNA in situ) PMID:16615129; (TS26, RNA in situ) PMID:15161092; 1 more
- Tnc: (TS28, immunohistochemistry) PMID:30455179
- Prox1: (TS22, immunohistochemistry) PMID:16538679; (TS22, RNA in situ) PMID:16538679; 3 more
- Atoh1: (TS23, immunohistochemistry) PMID:18652815; (TS28, knock-in reporter) PMID:35038200; 7 more
- Srrm4: (TS28, RNA in situ) PMID:23055939
- Itga6: (TS27, immunohistochemistry) PMID:11891657
- Rbm24: (TS22, immunohistochemistry) PMID:30133047
- Slco1a5: (TS23, RNA in situ) PMID:21267068
- Snap25: (TS24, RT-PCR) PMID:30995482
- Bub3 (BUB3 mitotic checkpoint protein): (TS23, RNA in situ) PMID:21267068
- Nefm: (TS20, immunohistochemistry) PMID:11891657
- Sptan1: (TS26, immunohistochemistry) PMID:21752934
- Gpsm2: (TS27, immunohistochemistry) PMID:20602914; (TS24, immunohistochemistry) PMID:20602914

Further genes annotated to more specific terms (85):
- Nox3 (NADPH oxidase 3)
- Krt18 (keratin 18)
- Cacna1d (calcium channel, voltage-dependent, L type, alpha 1D subunit)
- Lmod3 (leiomodin 3 (fetal))
- Mir376b (microRNA 376b)
- Fbxo25 (F-box protein 25)
- Plxna3 (plexin A3)
- Shh (sonic hedgehog signaling molecule)
- Rest (RE1-silencing transcription factor)
- Bmp2 (bone morphogenetic protein 2)
- Pgf (placental growth factor)
- Itga2 (integrin alpha 2)
- Gnai3 (G protein subunit alpha i3)
- Grxcr2 (glutaredoxin, cysteine rich 2)
- Parp6 (poly (ADP-ribose) polymerase family, member 6)
- Fgf16 (fibroblast growth factor 16)
- Prkcz (protein kinase C, zeta)
- Zbtb11 (zinc finger and BTB domain containing 11)
- Kif3a (kinesin family member 3A)
- Lrig2 (leucine-rich repeats and immunoglobulin-like domains 2)
- Nhlh1 (nescient helix loop helix 1)
- Mir183 (microRNA 183)
- S100a1 (S100 calcium binding protein A1)
- Apod (apolipoprotein D)
- Pecam1 (platelet/endothelial cell adhesion molecule 1)
- Egr1 (early growth response 1)
- Ptprq (protein tyrosine phosphatase receptor type Q)
- Cthrc1 (collagen triple helix repeat containing 1)
- Eya1 (EYA transcriptional coactivator and phosphatase 1)
- Myo9a (myosin IXa)
- Lmod1 (leiomodin 1 (smooth muscle))
- Tex15 (testis expressed gene 15 meiosis and synapsis associated)
- Boc (BOC cell adhesion associated, oncogene regulated)
- Mirc35hg (microRNA cluster 35, host gene)
- Ldb3 (LIM domain binding 3)
- Glmp (glycosylated lysosomal membrane protein)
- Serpinb6a (serine (or cysteine) peptidase inhibitor, clade B, member 6a)
- Sorcs2 (sortilin-related VPS10 domain containing receptor 2)
- Itgb1 (integrin beta 1 (fibronectin receptor beta))
- Fgfr1 (fibroblast growth factor receptor 1)
- Itga8 (integrin alpha 8)
- Mir96 (microRNA 96)
- Mir182 (microRNA 182)
- Heyl (hairy/enhancer-of-split related with YRPW motif-like)
- Pcsk5 (proprotein convertase subtilisin/kexin type 5)
- Itgav (integrin alpha V)
- Tgfa (transforming growth factor alpha)
- Plxna1 (plexin A1)
- Msrb3 (methionine sulfoxide reductase B3)
- Lrig1 (leucine-rich repeats and immunoglobulin-like domains 1)
- Cyp26a1 (cytochrome P450, family 26, subfamily a, polypeptide 1)
- Sobp (sine oculis binding protein)
- Rubie (RNA upstream of Bmp4 expressed in inner ear)
- Emx2 (empty spiracles homeobox 2)
- Esrra (estrogen related receptor, alpha)
- Prps1 (phosphoribosyl pyrophosphate synthetase 1)
- Hey1 (hairy/enhancer-of-split related with YRPW motif 1)
- Strc (stereocilin)
- Vsnl1 (visinin-like 1)
- Vegfa (vascular endothelial growth factor A)
- Ctbp2 (C-terminal binding protein 2)
- Dnah5 (dynein, axonemal, heavy chain 5)
- Col2a1 (collagen, type II, alpha 1)
- Gab1 (growth factor receptor bound protein 2-associated protein 1)
- Shank1 (SH3 and multiple ankyrin repeat domains 1)
- Aif1 (allograft inflammatory factor 1)
- Srrm3 (serine/arginine repetitive matrix 3)
- Fut4 (fucosyltransferase 4)
- Ntn1 (netrin 1)
- Sulf2 (sulfatase 2)
- Mef2d (myocyte enhancer factor 2D)
- Pcdh15 (protocadherin 15)
- Eya2 (EYA transcriptional coactivator and phosphatase 2)
- Erc2 (ELKS/RAB6-interacting/CAST family member 2)
- Shroom2 (shroom family member 2)
- Bcl2l1 (BCL2-like 1)
- Dll1 (delta like canonical Notch ligand 1)
- Mir6715 (microRNA 6715)
- Acvr2a (activin receptor IIA)
- Barhl1 (BarH like homeobox 1)
- Fgf10 (fibroblast growth factor 10)
- Mir140 (microRNA 140)
- Acvr2b (activin receptor IIB)
- Tjp2 (tight junction protein 2)
- Dab2 (disabled 2, mitogen-responsive phosphoprotein)
